Transcription factor: ZKSCAN3 (zinc finger with KRAB and SCAN domains 3)
Species: Homo sapiens
Database: ChEA3 tissue library, adipose
Content: genes co-expressed with the factor in samples of this tissue

Co-expressed genes (300):
RP5-1000K24.2, C4orf36, OPHN1, OLA1P3, SULT1B1, KPNA5, CYSLTR1, MAB21L3, ATP9B, ACBD7, FSIP2, FRK, ASTN2, MIPOL1, AL023806.1, RNFT2, TMEM45A, CFAP54, DCDC1, UTS2B, PACRGL, LRRC57, GSG1, ATXN3, BLOC1S6,
ZNF556, TBC1D8B, TMEM182, ZNF620, RASEF, TMEM212, ZNF665, L2HGDH, SLC35E3, ORC4, ADAMTSL3, ADGRF1, RPAP2, HELB, RP11-153M7.3, FTO, OR7E94P, FAM228B, PARP15, ANKRD36BP2, IYD, OR7D2, PGM5P2, CCDC125, MAS1,
RP11-169L17.3, CA5A, MCF2L2, LRRK1, SLC27A5, LINC02898, ZNF716, RP11-231P20.2, HAMP, NEDD4, GPR82, ADAM3A, HERC2P5, HERC2P8, LRTOMT, NOS1, SPC25, FAM241A, MORC4, CFAP97D1, ZNF554, UNC80, SLCO1A2, MTCO1P1, XKR9,
OR4A14P, HRG, TCF23, CYB5R5, ZNF713, ZC3H11D, KIAA1328, ZNF519, DAND5, POU2AF1, ABHD12B, HHLA1, C12orf76, SFTPB, WDPCP, RP11-624J6.2, CCDC150, HHLA2, SH2D3A, CFAP74, SGSM1, SLC19A4P, PCDH11Y, ZNF774, SLC9A4,
HYKK, RP11-526A4.1, P2RX5-TAX1BP3, ZNF793, NCMAP, FAM227A, PTGES3L, IDO2, AC012513.4, RP11-566K19.12, STMND1, STK33, CFAP92, AL354828.1, AGBL1, MOBP, GYG2P1, SLC6A20, LPAL2, ATP10B, KIF6, MYT1L, CRX, TBC1D32, CDC20B,
CTB-134H23.3, PEX26, AC110926.4, PCDH11X, C2CD3, HTN3, SFT2D2, AGBL4, MAST1, TNFRSF9, RP11-153I24.5, C2orf81, BCL2L14, RHBG, MTND5P32, AL356289.1, SCGB3A2, KCNJ6, ZFP42, SPIRE2, MROH7, SLC13A5, BCL2L15, KCNA7, CYP3A5,
ODF2L, RIMS2, TMEM116, TERB1, SLC28A2, ADGRG4, FAM47E, CYP2B6, NADSYN1, CHST9, PCSK5, INTU, FAR2P1, HYPK, PDE6A, ST8SIA5, ARHGEF9, GABRP, GNRHR2, CLNK, CEACAM22P, SLC26A8, E2F3P2, TMPRSS11BNL, IGHVII-30-43,
PRR27, RP11-455G16.1, PTCHD1, MTND5P35, CHRNB4, RPS6P20, SULT2A1, KYNU, GABRB3, RP11-1217F2.9, ADGRD2, ZNF670-ZNF695, ZNF660, NPAP1, PCDHA9, GABRB2, SPINK9, CCDC122, VSIG1, C4BPB, NIBAN3, AL354828.2, UGT3A1, WFDC1, FUT3,
AC111200.2, NOPCHAP1, ADAM29, MTND5P19, PPP5D1P, LIN28A, TMEM52B, CASP14, HTN1, ASB3, REL, GABPB2, RP11-58E21.1, STRC, ELOCP33, REXO1L1P, CALB1, CTD-2521M24.4, HMGB1P39, MS4A18, PRR23B, PRR19, RP11-809N15.3, SLC2A11, MTRFR,
RPS6KA5, DENND2C, IZUMO2, CA6, ABCC9, RP11-339B9.1, PDE4C, MORN3, TEX9, KLF2P4, HTR1D, HNRNPA1P40, POU5F1, UPB1, CDHR4, AP005901.1, MDS2, KIAA2012, C13orf42, ALOX12P2, ZNF365, PATE4, AP1S3, MTCYBP13, MTCYBP28,
CYP3A43, FBXL18, MTND5P13, GADL1, ITIH6, RP11-331G2.6, HAP1, CFAP251, KLHL33, SKINT1L, ANKRD30B, MAP3K15, NR1I3, NOS2P3, ACKR2, SLC44A3-AS1, RP11-208P4.1, ZNF585B, DGKB, TSPAN10, CYP2B7P, GOSR1, CTC-539A10.7, MTND5P27, GNG4,
RP11-240B13.2, SV2C, FUT2, AC016712.1, ANXA13, MGC2752, MTND5P12, CTD-2311M21.2, AC009967.3, FUT9, CATSPERG, AC008072.1, KIR3DX1, SHISA9, CNKSR3, NBPF9, ANKRD62, RP4-701O16.5, DSG3, MUC7, GPX5, VPS13B, ANKLE1, AP006285.1, AP006285.2
